PMC9685809-DataSheet 2.pdf-3-TGFBR2 TGFBR2
Homo sapiens, Enrichr library Rummagene kinases

Study: PMC9685809
Set type: gene sets mined from supplementary tables of open-access papers
Resource: https://rummagene.com/

Genes (41):
- NBN (nibrin)
- RNF43 (ring finger protein 43)
- QKI (QKI, KH domain containing RNA binding)
- APC (APC regulator of Wnt signaling pathway)
- DOT1L (DOT1 like histone lysine methyltransferase)
- POLD1 (DNA polymerase delta 1, catalytic subunit)
- CASP8 (caspase 8)
- CREBBP (CREB binding lysine acetyltransferase)
- ARID1B (AT-rich interaction domain 1B)
- FBXW7 (F-box and WD repeat domain containing 7)
- RAD50 (RAD50 double strand break repair protein)
- CHD4 (chromodomain helicase DNA binding protein 4)
- MSH2 (mutS homolog 2)
- ASXL1 (ASXL transcriptional regulator 1)
- PTCH1 (patched 1)
- RRM1 (ribonucleotide reductase catalytic subunit M1)
- B2M (beta-2-microglobulin)
- SMARCA4 (SWI/SNF related BAF chromatin remodeling complex subunit ATPase 4)
- TSC1 (TSC complex subunit 1)
- TGFBR2 (transforming growth factor beta receptor 2)
- PIK3C3 (phosphatidylinositol 3-kinase catalytic subunit type 3)
- ATM (ATM serine/threonine kinase)
- NAT1 (N-acetyltransferase 1)
- NSD1 (nuclear receptor binding SET domain protein 1)
- EP300 (EP300 lysine acetyltransferase)
- BAX (BCL2 associated X, apoptosis regulator)
- KDR (kinase insert domain receptor)
- BAP1 (BRCA1 associated deubiquitinase 1)
- KMT2B (lysine methyltransferase 2B)
- POT1 (protection of telomeres 1)
- PRDM1 (PR/SET domain 1)
- FLT4 (fms related receptor tyrosine kinase 4)
- PRKN (parkin RBR E3 ubiquitin protein ligase)
- PRKCI (protein kinase C iota)
- NAT2 (N-acetyltransferase 2)
- NRG1 (neuregulin 1)
- BRD4 (bromodomain containing 4)
- GRIN2A (glutamate ionotropic receptor NMDA type subunit 2A)
- PLCB4 (phospholipase C beta 4)
- RAD54L (RAD54 like)
- CDK12 (cyclin dependent kinase 12)
